SYNDIG1 (Homo sapiens): relations recorded in MSigDB transcription factor motif sets

SYNDIG1 has its expression controlled by GATA1; GATA6.